malate transmembrane transport
Saccharomyces cerevisiae S288C, Gene Ontology annotations

A process in which a malate ion is transported across a membrane.

Identifier: GO:0071423
Synonyms: malate membrane transport; transmembrane malate transport
Parent terms: is a malate transport; is a carboxylic acid transmembrane transport
Aspect: biological process
Evidence codes: IBA biological aspect of ancestor

Genes annotated directly (1):
- DIC1 (Dic1p): involved in, IBA
